Organism: Homo sapiens
Source: Probes & Drugs

Targets (7):
- ACHE (acetylcholinesterase (Yt blood group)): cellular pActivity 6.08
- GAA (alpha glucosidase): biochemical pActivity 4.75
- KDM4E (lysine demethylase 4E): biochemical pActivity 4.45
- RORC (RAR related orphan receptor C): biochemical pActivity 4.45
- TRPC4 (transient receptor potential cation channel subfamily C member 4): blocker, inhibitor; biochemical pActivity 5.5; cellular pActivity 5.8
- TRPC5 (transient receptor potential cation channel subfamily C member 5): blocker; biochemical pActivity 5.0
- TRPC6 (transient receptor potential cation channel subfamily C member 6): cellular pActivity 4.75

Compound: ML204
